Set: PMC3146784__F2
Species: Homo sapiens
Database: Harmonizome dataset PFOCR Pathway Figure Associations 2024
Description: TLR ligands and signalling (Pathway Figure Optical Character Recognition, )
Study: PMC3146784
Link: https://pfocr.wikipathways.org/figures/PMC3146784__F2.html
Set type: pathway
Association: protein-pathway associations extracted from figures in published literature
Measurement: association by literature curation

Genes (11):
- TLR4 (toll like receptor 4)
- IRF3 (interferon regulatory factor 3)
- TIRAP (TIR domain containing adaptor protein)
- TLR6 (toll like receptor 6)
- IRF7 (interferon regulatory factor 7)
- TLR7 (toll like receptor 7)
- TLR9 (toll like receptor 9)
- MYD88 (MYD88 innate immune signal transduction adaptor)
- TLR5 (toll like receptor 5)
- TLR2 (toll like receptor 2)
- TLR3 (toll like receptor 3)
